microRNA set: RP11-887P2.6
Species: Homo sapiens
Database: miEAA, NPInter mature

microRNAs (1):
hsa-miR-106a-3p
